# GO0048557 embryonic digestive tract morphogenesis

Organism: Mus musculus
Source: miEAA, miRWalk GO mature

microRNAs (18):
mmu-miR-124-3p, mmu-miR-30e-5p, mmu-miR-223-3p, mmu-miR-31-5p, mmu-miR-425-5p, mmu-miR-324-5p, mmu-miR-210-3p, mmu-miR-1a-3p, mmu-miR-326-3p, mmu-miR-340-5p, mmu-miR-125b-5p, mmu-miR-758-3p, mmu-miR-466h-5p, mmu-miR-206-3p, mmu-miR-219a-5p, mmu-miR-362-5p, mmu-miR-17-5p, mmu-miR-181a-5p
